Set: PMC6961632 F1
Species: Homo sapiens
Database: Enrichr library PFOCR Pathways 2023
Study: PMC6961632
Set type: genes read from a pathway figure of a published paper
Resource: https://pfocr.wikipathways.org/

Genes (9):
DCT, ERN2, FEN1, MNT, NIN, PHB1, SST, TF, TRF
